acetylcholine receptor signaling pathway
Macaca mulatta, Gene Ontology annotations

The series of molecular signals generated as a consequence of an acetylcholine receptor binding to one of its physiological ligands.

Identifier: GO:0095500
Synonyms: acetylcholine receptor signalling pathway
Parent terms: is a postsynaptic signal transduction; part of cellular response to acetylcholine
Child terms with annotated genes: G protein-coupled acetylcholine receptor signaling pathway (13)
Aspect: biological process
Evidence codes: IBA biological aspect of ancestor; IEA electronic annotation; ISS sequence or structural similarity

Genes annotated directly (2):
- SLURP2 (secreted LY6/PLAUR domain containing 2): involved in, IBA; ISS
- CHRNB2 (cholinergic receptor nicotinic beta 2 subunit): involved in, IEA; IBA

Genes annotated directly: involved in, IBA; IEA (9):
- LOC719678
- CHRNB3 (cholinergic receptor nicotinic beta 3 subunit)
- CHRNA5 (cholinergic receptor nicotinic alpha 5 subunit)
- CHRNA1 (cholinergic receptor nicotinic alpha 1 subunit)
- CHRNA3 (cholinergic receptor nicotinic alpha 3 subunit)
- CHRNA4 (cholinergic receptor nicotinic alpha 4 subunit)
- CHRNA6 (cholinergic receptor nicotinic alpha 6 subunit)
- CHRNA2 (cholinergic receptor nicotinic alpha 2 subunit)
- CHRNB4 (cholinergic receptor nicotinic beta 4 subunit)

Genes annotated directly: involved in, IBA (11):
A0A5F7ZDP3 CHRNB1 CHRND CHRNE CHRNG LOC100427419 LY6G6F LY6H LYNX1 LYPD1 PSCA

Genes annotated directly: involved in, IEA (4):
- CHRM3 (cholinergic receptor muscarinic 3)
- CHRNA10 (cholinergic receptor nicotinic alpha 10 subunit)
- CHRNA7 (cholinergic receptor nicotinic alpha 7 subunit)
- CHRNA9 (cholinergic receptor nicotinic alpha 9 subunit)

Further genes annotated to more specific terms (12):
CHRM1, CHRM2, CHRM4, CHRM5, GNA11, HRH3, HRH4, ITPR1, OPRM1, PLCB1, PRKCB, RGS10
